brain (part 5 of 5)
Danio rerio, ZFIN single-gene phenotypes, by affected structure or process

Cavitated compound organ which is comprised of gray and white matter and surrounds the cerebral ventricular system.

Identifier: ZFA:0000008
Parent terms: is a anatomical entity; is a cavitated compound organ; part of central nervous system
Child terms with annotated genes: hindbrain (705); midbrain hindbrain boundary (203); brain vasculature (94); forebrain (661); midbrain (517); forebrain midbrain boundary (6); choroid plexus (18); supraoptic tract (6); brain nucleus (104); granule cell (9)
Aspect: zebrafish anatomy
Further genes annotated only to more specific terms: 750

Genes whose perturbation gives this phenotype, continued:
- ticrr: (necrotic) ticrr<hi1573Tg> ZDB-PUB-060503-2; (necrotic) ticrr<hi3202aTg> ZDB-PUB-060503-2
- tie1: (angiogenesis decreased occurrence) tie1<bns208/bns208>; s843Tg ZDB-PUB-201002-150
- tin: (degenerate) tin<tq266a/tq266a> ZDB-PUB-970210-32
- tlcd3ba: (morphology) WT + MO1-tlcd3ba ZDB-PUB-120510-20
- tln1: (hemorrhagic) tln1<f102k/f102k> ZDB-PUB-150828-8
- tmem216: (hydrocephalic) AB + MO1-tmem216 ZDB-PUB-200522-20
- tmem38b: (decreased amount) tmem38b<upv4/upv4> (AB) ZDB-PUB-230210-22
- tmem67: (decreased amount) AB + MO4-tmem67 ZDB-PUB-170902-2; (malformed) WT + MO1-tmem67 ZDB-PUB-111130-10; (decreased amount) kyu1Tg + MO4-tmem67 ZDB-PUB-170902-2; 1 more
- tnfaip1: (decreased distribution) tnfaip1<zf4096/zf4096> (TU) ZDB-PUB-230528-44
- tnnt2a: (decreased size) tnnt2a<b109/b109> (AB) ZDB-PUB-970210-14; (quality) tnnt2a<b109/b109> (AB) ZDB-PUB-060503-2
- toe1: (apoptotic process increased occurrence) AB/TU + MO2-toe1 ZDB-PUB-170117-3; (morphology) AB/TU + MO2-toe1 ZDB-PUB-170117-3
- tollip (toll interacting protein): (increased amount) AB + MO3-tollip ZDB-PUB-150626-1; (increased amount) AB + MO2-tollip ZDB-PUB-150626-1; (increased amount) AB + MO1-tollip ZDB-PUB-150626-1
- top2a: (necrotic) AB + MO1-top2a ZDB-PUB-090424-16; (necrotic) top2a<cz4/cz4> (AB) ZDB-PUB-090424-16; (apoptotic) top2a<cz4/cz4> (AB) ZDB-PUB-090424-16
- tp73: (decreased size) WT + MO1-tp73 + MO2-tp73 ZDB-PUB-080422-7; (malformed) WT + MO3-tp73 ZDB-PUB-041116-1
- tpp1: (decreased size) tpp1<hu3587/+>; tpp1<sa11/+> ZDB-PUB-130423-4
- traf7: (hydrocephalic) sd2Tg/sd2Tg; zn1Tg/zn1Tg + MO1-traf7 ZDB-PUB-230413-50
- trappc14: (cell population proliferation decreased occurrence) trappc14<bgu1/bgu1> ZDB-PUB-190205-7
- trappc9: (decreased size) AB + MO1-trappc9 ZDB-PUB-230707-40; (decreased size) trappc9<scu305/scu305> (AB) ZDB-PUB-230707-40; (myelination decreased process quality) trappc9<scu303/scu303> (AB) ZDB-PUB-230707-40; 18 more
- trdmt1: (malformed) WT + MO1-trdmt1 ZDB-PUB-070302-1
- trim35-28 (tripartite motif containing 35-28): (microglial cell absent) trim35-28<hkz12/hkz12> ZDB-PUB-200514-1; (leukocyte absent) trim35-28<hkz12/hkz12> ZDB-PUB-200514-1; (macrophage increased amount) trim35-28<hkz12/hkz12> ZDB-PUB-200514-1; 1 more
- trim69: (apoptotic) WT + MO1-trim69 ZDB-PUB-160407-2; (deformed) WT + MO1-trim69 ZDB-PUB-160407-2; (decreased amount) WT + MO1-trim69 ZDB-PUB-160407-2
- trpv4: (hydrocephalic) WT + MO1-trpv4 ZDB-PUB-080826-10
- tsc2: (protein serine/threonine kinase activity increased occurrence) tsc2<vu242/vu242> (AB) ZDB-PUB-101027-19; (morphology) tsc2<vu242/vu242> (AB) ZDB-PUB-101027-19; (size) tsc2<vu242/vu242> ZDB-PUB-170911-1
- tsc22d3: (morphology) AB + MO1-tsc22d3 ZDB-PUB-130610-58
- tsen54: (hypoplastic) WT + MO1-tsen54 ZDB-PUB-110131-36; (amorphous) WT + MO1-tsen54 ZDB-PUB-110131-36; (apoptotic) WT + MO1-tsen54 ZDB-PUB-110131-36; 2 more
- ttc17: (malformed) WT + MO1-ttc17 ZDB-PUB-140402-20; (necrotic) WT + MO1-ttc17 ZDB-PUB-140402-20; (malformed) WT + MO2-ttc17 ZDB-PUB-140402-20; 1 more
- ttc36: (hydrocephalic) WT + MO1-ttc36 ZDB-PUB-150411-2
- ttc39c: (hydrocephalic) WT + MO1-ttc39c ZDB-PUB-150411-2
- ttc4: (hydrocephalic) WT + MO1-ttc4 ZDB-PUB-150411-2
- ttc9c: (hydrocephalic) WT + MO1-ttc9c ZDB-PUB-150411-2
- tuba1a: (morphology) WT + MO1-tuba1a ZDB-PUB-100211-4; (morphology) WT + MO2-tuba1a ZDB-PUB-100211-4
- tubb4bb: (hydrocephalic) WT + MO1-tubb4b ZDB-PUB-161203-11; (hydrocephalic) WT + MO2-tubb4b ZDB-PUB-161203-11
- tubgcp3: (decreased size) tubgcp3<zf3126/zf3126> ZDB-PUB-190611-5
- tun: (quality) tun<m357> (AB) ZDB-PUB-060503-2
- turbulent: (decreased size) turbulent<m125/m125> (AB) ZDB-PUB-970210-22; (shape) turbulent<m125/m125> (AB) ZDB-PUB-970210-22; (decreased size) turbulent<m125> (AB) ZDB-PUB-060503-2
- twn: (quality) twn<m359> (AB) ZDB-PUB-060503-2
- u2af1: (quality) u2af1<hi2505aTg> ZDB-PUB-060503-2; (quality) u2af1<hi199Tg> ZDB-PUB-060503-2
- uba2: (neuron decreased amount) uba2<nni101/nni101> (AB/TL) ZDB-PUB-210528-4; (grey matter decreased ratio brain white matter) uba2<nni101/nni101> (AB/TL) ZDB-PUB-210528-4
- ube2h: (decreased size) AB/TU + MO1-ube2h ZDB-PUB-230521-35; (apoptotic) AB/TU + MO1-ube2h ZDB-PUB-230521-35; (increased amount) AB/TU + MO1-ube2h ZDB-PUB-230521-35; 2 more
- ube2ib: (decreased size) WT + MO2-ube2ib ZDB-PUB-090828-22; (decreased size) WT + MO1-ube2ib ZDB-PUB-061020-39
- ubiad1: (hemorrhagic) ubiad1<s587a/s587a>; s843Tg; sd2Tg ZDB-PUB-130410-15; (hemorrhagic) ubiad1<s587a/s587a> ZDB-PUB-130410-15; (hemorrhagic) WT + MO1-ubiad1 ZDB-PUB-130410-15
- uhi: (quality) uhi<m172> (AB) ZDB-PUB-060503-2; (quality) uhi<m476> (AB) ZDB-PUB-060503-2
- uhrf1: (decreased size) AB + MO1-uhrf1 ZDB-PUB-111117-46
- unm_au2: (increased size) unm_au2<au2/au2> ZDB-PUB-121130-16
- unm_m112: (necrotic) unm_m112<m112> (AB) ZDB-PUB-060503-2
- unm_m184: (necrotic) unm_m184<m184> (AB) ZDB-PUB-060503-2
- unm_m210: (decreased size) unm_m210<m210> (AB) ZDB-PUB-060503-2; (morphology) unm_m210<m210/m210> (AB) ZDB-PUB-970210-22
- unm_m220: (decreased size) unm_m220<m220> (AB) ZDB-PUB-060503-2; (morphology) unm_m220<m220/m220> (AB) ZDB-PUB-970210-22
- unm_m261: (necrotic) unm_m261<m261> (AB) ZDB-PUB-060503-2
- unm_m283: (morphology) unm_m283<m283/m283> (AB) ZDB-PUB-970210-22; (decreased size) unm_m283<m283> (AB) ZDB-PUB-060503-2
- unm_m295: (necrotic) unm_m295<m295> (AB) ZDB-PUB-060503-2
- unm_m318: (necrotic) unm_m318<m318> (AB) ZDB-PUB-060503-2
- unm_m383: (necrotic) unm_m383<m383> (AB) ZDB-PUB-060503-2
- unm_m393: (decreased size) unm_m393<m393> (AB) ZDB-PUB-060503-2; (morphology) unm_m393<m393/m393> (AB) ZDB-PUB-970210-22
- unm_m394: (morphology) unm_m394<m394/m394> (AB) ZDB-PUB-970210-22; (decreased size) unm_m394<m394> (AB) ZDB-PUB-060503-2
- unm_m413: (quality) unm_m413<m413> (AB) ZDB-PUB-060503-2
- unm_m451: (quality) unm_m451<m451> (AB) ZDB-PUB-060503-2
- unm_m488: (quality) unm_m488<m488> (AB) ZDB-PUB-060503-2
- unm_m513: (quality) unm_m513<m513> (AB) ZDB-PUB-060503-2
- unm_m514: (quality) unm_m514<m514> (AB) ZDB-PUB-060503-2
- unm_m521: (quality) unm_m521<m521> (AB) ZDB-PUB-060503-2; (hemorrhagic) unm_m521<m521/m521> (AB) ZDB-PUB-970210-24
- unm_m522: (quality) unm_m522<m522> (AB) ZDB-PUB-060503-2
- unm_m557: (quality) unm_m557<m557> (AB) ZDB-PUB-060503-2
- unm_m569: (quality) unm_m569<m569> (AB) ZDB-PUB-060503-2
- unm_m590: (quality) unm_m590<m590> (AB) ZDB-PUB-060503-2
- unm_m613: (quality) unm_m613<m613> (AB) ZDB-PUB-060503-2
- unm_m66: (necrotic) unm_m66<m66> (AB) ZDB-PUB-060503-2
- unm_m685: (quality) unm_m685<m685> (AB) ZDB-PUB-060503-2
- unm_m73: (degenerate) unm_m73<m73/m73> (AB) ZDB-PUB-970210-28
- unm_m758: (quality) unm_m758<m758> (AB) ZDB-PUB-060503-2
- unm_m763: (quality) unm_m763<m763> (AB) ZDB-PUB-060503-2
- unm_m782: (quality) unm_m782<m782> (AB) ZDB-PUB-060503-2
- unm_s251: (quality) unm_s251<s251> ZDB-PUB-060503-2
- unm_sj196: (endothelial cell development decreased occurrence) unm_sj196<sj196/sj196>; sj1Tg; y1Tg ZDB-PUB-170404-17; (necrotic) unm_sj196<sj196/sj196>; sj1Tg; y1Tg ZDB-PUB-170404-17
- unm_sj40: (endothelial cell development decreased occurrence) unm_sj40<sj40/sj40>; sj1Tg; y1Tg ZDB-PUB-170404-17; (hemorrhagic) unm_sj40<sj40/sj40>; sj1Tg; y1Tg ZDB-PUB-170404-17; (necrotic) unm_sj40<sj40/sj40>; sj1Tg; y1Tg ZDB-PUB-170404-17
- unm_sj44: (endothelial cell development decreased occurrence) unm_sj44<sj44/sj44>; sj1Tg; y1Tg ZDB-PUB-170404-17; (necrotic) unm_sj44<sj44/sj44>; sj1Tg; y1Tg ZDB-PUB-170404-17; (hemorrhagic) unm_sj44<sj44/sj44>; sj1Tg; y1Tg ZDB-PUB-170404-17
- unm_t30158: (spatial pattern) unm_t30158<t30158> (TU) ZDB-PUB-060606-1
- unm_t30181: (spatial pattern) unm_t30181<t30181> (TU) ZDB-PUB-060606-1
- unm_t30182: (spatial pattern) unm_t30182<t30182> (TU) ZDB-PUB-060606-1
- unm_t30183: (spatial pattern) unm_t30183<t30183> (TU) ZDB-PUB-060606-1
- unm_t30202: (spatial pattern) unm_t30202<t30202> (TU) ZDB-PUB-060606-1
- unm_t30203: (spatial pattern) unm_t30203<t30203> (TU) ZDB-PUB-060606-1
- unm_t30204: (spatial pattern) unm_t30204<t30204> (TU) ZDB-PUB-060606-1
- unm_t30205: (spatial pattern) unm_t30205<t30205> (TU) ZDB-PUB-060606-1
- unm_t30206: (spatial pattern) unm_t30206<t30206> (TU) ZDB-PUB-060606-1
- unm_t30207: (spatial pattern) unm_t30207<t30207> (TU) ZDB-PUB-060606-1
- unm_t30220: (spatial pattern) unm_t30220<t30220> (TU) ZDB-PUB-060606-1
- unm_t30221: (spatial pattern) unm_t30221<t30221> (TU) ZDB-PUB-060606-1
- unm_t30223: (spatial pattern) unm_t30223<t30223> (TU) ZDB-PUB-060606-1
- unm_t30224: (spatial pattern) unm_t30224<t30224> (TU) ZDB-PUB-060606-1
- unm_t30225: (spatial pattern) unm_t30225<t30225> (TU) ZDB-PUB-060606-1
- unm_t30226: (spatial pattern) unm_t30226<t30226> (TU) ZDB-PUB-060606-1
- unm_t30227: (spatial pattern) unm_t30227<t30227> (TU) ZDB-PUB-060606-1
- unm_t30237: (spatial pattern) unm_t30237<t30237> (TU) ZDB-PUB-060606-1
- unm_t30239: (spatial pattern) unm_t30239<t30239> (TU) ZDB-PUB-060606-1
- unm_t30241: (spatial pattern) unm_t30241<t30241> (TU) ZDB-PUB-060606-1
- unm_t30243: (spatial pattern) unm_t30243<t30243> (TU) ZDB-PUB-060606-1
- unm_t30244: (spatial pattern) unm_t30244<t30244> (TU) ZDB-PUB-060606-1
- unm_t30246: (spatial pattern) unm_t30246<t30246> (TU) ZDB-PUB-060606-1
- unm_t30274: (spatial pattern) unm_t30274<t30274> (TU) ZDB-PUB-060606-1
- unm_t30275: (spatial pattern) unm_t30275<t30275> (TU) ZDB-PUB-060606-1
- unm_t30278: (spatial pattern) unm_t30278<t30278> (TU) ZDB-PUB-060606-1
- unm_t30307: (spatial pattern) unm_t30307<t30307> (TU) ZDB-PUB-060606-1
- unm_t30309: (spatial pattern) unm_t30309<t30309> (TU) ZDB-PUB-060606-1
- unm_t30791: (spatial pattern) unm_t30791<t30791> (TU) ZDB-PUB-060606-1
- unm_t30846: (spatial pattern) unm_t30846<t30846> (TU) ZDB-PUB-060606-1
- unm_t30853: (spatial pattern) unm_t30853<t30853> (TU) ZDB-PUB-060606-1
- unm_t30859: (spatial pattern) unm_t30859<t30859> (TU) ZDB-PUB-060606-1
- unm_t30890: (spatial pattern) unm_t30890<t30890> (TU) ZDB-PUB-060606-1
- unm_t30900: (spatial pattern) unm_t30900<t30900> (TU) ZDB-PUB-060606-1
- unm_t30920: (spatial pattern) unm_t30920<t30920> (TU) ZDB-PUB-060606-1
- unm_t30921: (asymmetrical) unm_t30921<t30921> (TU) ZDB-PUB-060606-1
- unm_t30946: (spatial pattern) unm_t30946<t30946> (TU) ZDB-PUB-060606-1
- unm_t30947: (spatial pattern) unm_t30947<t30947> (TU) ZDB-PUB-060606-1
- unm_t30948: (spatial pattern) unm_t30948<t30948> (TU) ZDB-PUB-060606-1
- unm_t31008: (spatial pattern) unm_t31008<t31008> (TU) ZDB-PUB-060606-1
- unm_t31009: (spatial pattern) unm_t31009<t31009> (TU) ZDB-PUB-060606-1
- unm_t31010: (spatial pattern) unm_t31010<t31010> (TU) ZDB-PUB-060606-1
- unm_t31011: (spatial pattern) unm_t31011<t31011> (TU) ZDB-PUB-060606-1
- unm_t31017: (spatial pattern) unm_t31017<t31017> (TU) ZDB-PUB-060606-1
- unm_t31018: (spatial pattern) unm_t31018<t31018> (TU) ZDB-PUB-060606-1
- unm_t31019: (spatial pattern) unm_t31019<t31019> (TU) ZDB-PUB-060606-1
- unm_t31087: (spatial pattern) unm_t31087<t31087> (TU) ZDB-PUB-060606-1
- unm_t31090: (spatial pattern) unm_t31090<t31090> (TU) ZDB-PUB-060606-1
- unm_t31154: (spatial pattern) unm_t31154<t31154> (TU) ZDB-PUB-060606-1
- unm_t31156: (spatial pattern) unm_t31156<t31156> (TU) ZDB-PUB-060606-1
- unm_t31164: (spatial pattern) unm_t31164<t31164> (TU) ZDB-PUB-060606-1
- unm_t31288: (spatial pattern) unm_t31288<t31288> (TU) ZDB-PUB-060606-1
- unm_t31289: (spatial pattern) unm_t31289<t31289> (TU) ZDB-PUB-060606-1
- unm_t31337: (spatial pattern) unm_t31337<t31337> (TU) ZDB-PUB-060606-1
- unm_t31338: (spatial pattern) unm_t31338<t31338> (TU) ZDB-PUB-060606-1
- unm_t31414: (spatial pattern) unm_t31414<t31414> (TU) ZDB-PUB-060606-1
- unm_t31415: (spatial pattern) unm_t31415<t31415> (TU) ZDB-PUB-060606-1
- unm_t31435: (spatial pattern) unm_t31435<t31435> (TU) ZDB-PUB-060606-1
- unm_t31436: (spatial pattern) unm_t31436<t31436> (TU) ZDB-PUB-060606-1
- unm_t31474: (spatial pattern) unm_t31474<t31474> (TU) ZDB-PUB-060606-1
- unm_t31476: (spatial pattern) unm_t31476<t31476> (TU) ZDB-PUB-060606-1
- unm_t31477: (spatial pattern) unm_t31477<t31477> (TU) ZDB-PUB-060606-1
- unm_t31490: (spatial pattern) unm_t31490<t31490> (TU) ZDB-PUB-060606-1
- unm_t31492: (spatial pattern) unm_t31492<t31492> (TU) ZDB-PUB-060606-1
- unm_ta42: (decreased size) unm_ta42<ta42/ta42> ZDB-PUB-970210-29; (quality) unm_ta42<ta42> ZDB-PUB-060503-2
- unm_ta53b: (necrotic) unm_ta53b<ta53b> ZDB-PUB-060503-2
- unm_ta85d: (decreased size) unm_ta85d<ta85d/ta85d> ZDB-PUB-970210-29
- unm_tc11a: (necrotic) unm_tc11a<tc11a> ZDB-PUB-060503-2
- unm_tc234e: (decreased size) unm_tc234e<tc234e> ZDB-PUB-060503-2; (necrotic) unm_tc234e<tc234e> ZDB-PUB-060503-2; (decreased size) unm_tc234e<tc234e/tc234e> ZDB-PUB-970210-19
- unm_tc280d: (necrotic) unm_tc280d<tc280d> ZDB-PUB-060503-2
- unm_tc294a: (decreased size) unm_tc294a<tc294a/tc294a> ZDB-PUB-970210-29
- unm_td207: (decreased size) unm_td207<td207/td207> ZDB-PUB-970210-30; (decreased size) unm_td207<td207> ZDB-PUB-060503-2
- unm_te262e: (necrotic) unm_te262e<te262e> ZDB-PUB-060503-2
- unm_te356b: (necrotic) unm_te356b<te356b> ZDB-PUB-060503-2
- unm_tf216c: (necrotic) unm_tf216c<tf216c> ZDB-PUB-060503-2
- unm_tg226: (necrotic) unm_tg226<tg226> ZDB-PUB-060503-2
- unm_tg239a: (quality) unm_tg239a<tg239a> ZDB-PUB-060503-2; (decreased size) unm_tg239a<tg239a/tg239a> ZDB-PUB-970210-29
- unm_tg279: (decreased size) unm_tg279<tg279/tg279> ZDB-PUB-970210-29
- unm_tg292a: (necrotic) unm_tg292a<tg292a> ZDB-PUB-060503-2
- unm_th9: (decreased size) unm_th9<th9/th9> ZDB-PUB-970210-29
- unm_tj20c: (quality) unm_tj20c<tj20c> ZDB-PUB-060503-2
- unm_tj229g: (decreased size) unm_tj229g<tj229g/tj229g> ZDB-PUB-970210-29
- unm_tj250b: (necrotic) unm_tj250b<tj250b> ZDB-PUB-060503-2
- unm_tl17a: (decreased size) unm_tl17a<tl17a/tl17a> ZDB-PUB-970210-29
- unm_tl43f: (necrotic) unm_tl43f<tl43f> ZDB-PUB-060503-2
- unm_tm102e: (decreased size) unm_tm102e<tm102e/tm102e> ZDB-PUB-970210-29
- unm_tm126: (quality) unm_tm126<tm126> ZDB-PUB-060503-2
- unm_tm28: (necrotic) unm_tm28<tm28> ZDB-PUB-060503-2
- unm_tm42d: (decreased size) unm_tm42d<tm42d/tm42d> ZDB-PUB-970210-29
- unm_tm42f: (necrotic) unm_tm42f<tm42f> ZDB-PUB-060503-2
- unm_tm46b: (decreased size) unm_tm46b<tm46b> ZDB-PUB-060503-2; (decreased size) unm_tm46b<tm46b/tm46b> ZDB-PUB-970210-29; (decreased size) unm_tm46b<tm46b/tm46b> ZDB-PUB-970210-36
- unm_tm79c: (necrotic) unm_tm79c<tm79c/tm79c> ZDB-PUB-970210-19; (necrotic) unm_tm79c<tm79c> ZDB-PUB-060503-2
- unm_tm81: (necrotic) unm_tm81<tm81> ZDB-PUB-060503-2
- unm_tm83c: (decreased size) unm_tm83c<tm83c/tm83c> ZDB-PUB-970210-29; (necrotic) unm_tm83c<tm83c> ZDB-PUB-060503-2; (necrotic) unm_tm83c<tm83c/tm83c> ZDB-PUB-970210-29
- unm_tm88e: (decreased size) unm_tm88e<tm88e/tm88e> ZDB-PUB-970210-29
- unm_tm9d: (decreased size) unm_tm9d<tm9d/tm9d> ZDB-PUB-970210-29
- unm_tn14: (decreased size) unm_tn14<tn14/tn14> ZDB-PUB-970210-29
- unm_tn20c: (decreased size) unm_tn20c<tn20c/tn20c> ZDB-PUB-970210-29
- unm_tn222: (quality) unm_tn222<tn222> ZDB-PUB-060503-2
- unm_to15d: (necrotic) unm_to15d<to15d> ZDB-PUB-060503-2
- unm_tp230: (decreased size) unm_tp230<tp230/tp230> ZDB-PUB-970210-29; (quality) unm_tp230<tp230> ZDB-PUB-060503-2
- unm_tp32: (decreased size) unm_tp32<tp32/tp32> ZDB-PUB-970210-36
- unm_tp46: (decreased size) unm_tp46<tp46/tp46> ZDB-PUB-970210-29
- unm_tq235b: (decreased size) unm_tq235b<tq235b/tq235b> ZDB-PUB-970210-29
- unm_tq262a: (quality) unm_tq262a<tq262a> ZDB-PUB-060503-2
- unm_ts292x: (necrotic) unm_ts292x<ts292x> (TU) ZDB-PUB-060503-2
- unm_ts40: (quality) unm_ts40<ts40> ZDB-PUB-060503-2
- unm_tt227c: (quality) unm_tt227c<tt227c> ZDB-PUB-060503-2; (decreased size) unm_tt227c<tt227c/tt227c> ZDB-PUB-970210-29
- unm_tt227d: (necrotic) unm_tt227d<tt227d> ZDB-PUB-060503-2
- unm_tt279c: (flat) unm_tt279c<tt279c> ZDB-PUB-060503-2
- unm_tu12x: (quality) unm_tu12x<tu12x> (TU) ZDB-PUB-060503-2
- unm_tu13: (necrotic) unm_tu13<tu13/tu13> ZDB-PUB-970210-19; (necrotic) unm_tu13<tu13> ZDB-PUB-060503-2
- unm_tu202: (necrotic) unm_tu202<tu202> ZDB-PUB-060503-2
- unm_tu227: (quality) unm_tu227<tu227> ZDB-PUB-060503-2
- unm_tu274a: (quality) unm_tu274a<tu274a> ZDB-PUB-060503-2
- unm_tv53: (quality) unm_tv53<tv53> ZDB-PUB-060503-2
- unm_tv60c: (decreased size) unm_tv60c<tv60c/tv60c> ZDB-PUB-970210-29
- unm_tw17a: (necrotic) unm_tw17a<tw17a> ZDB-PUB-060503-2
- unm_tw202: (necrotic) unm_tw202<tw202> ZDB-PUB-060503-2
- unm_tw3a: (necrotic) unm_tw3a<tw3a/tw3a> ZDB-PUB-970210-19; (necrotic) unm_tw3a<tw3a> ZDB-PUB-060503-2
- unm_tw4: (decreased size) unm_tw4<tw4/tw4> ZDB-PUB-970210-29
- unm_tx238f: (decreased size) unm_tx238f<tx238f/tx238f> ZDB-PUB-970210-29
- unm_ty103a: (decreased size) unm_ty103a<ty103a/ty103a> ZDB-PUB-970210-29; (necrotic) unm_ty103a<ty103a> ZDB-PUB-060503-2
- unm_ty17b: (decreased size) unm_ty17b<ty17b/ty17b> ZDB-PUB-970210-29
- unm_ty19a: (necrotic) unm_ty19a<ty19a> ZDB-PUB-060503-2
- unm_ty19b: (necrotic) unm_ty19b<ty19b> ZDB-PUB-060503-2
- unm_ty224: (decreased size) unm_ty224<ty224/ty224> ZDB-PUB-970210-29
- unm_ty5: (decreased size) unm_ty5<ty5/ty5> ZDB-PUB-970210-29
- unm_ty77f: (necrotic) unm_ty77f<ty77f> ZDB-PUB-060503-2
- unm_ty7c: (decreased size) unm_ty7c<ty7c/ty7c> ZDB-PUB-970210-29
- unm_ty85a: (necrotic) unm_ty85a<ty85a> ZDB-PUB-060503-2
- unm_wi513: (necrotic) unm_wi513<wi513Tg> ZDB-PUB-060503-2
- unm_ws0069tg: (cell death increased occurrence) unm_ws0069tg<ws0069Tg/ws0069Tg> ZDB-PUB-150404-2
- unm_zf627: (apoptotic) unm_zf627<zf627/zf627>; sj2Tg ZDB-PUB-141127-2
- unm_zf628: (apoptotic) unm_zf628<zf628/zf628>; sj2Tg ZDB-PUB-141127-2
- unm_zf629: (hydrocephalic) unm_zf629<zf629/zf629>; sj2Tg ZDB-PUB-141127-2; (apoptotic) unm_zf629<zf629/zf629>; sj2Tg ZDB-PUB-141127-2
- unm_zf630: (apoptotic) unm_zf630<zf630/zf630>; sj2Tg ZDB-PUB-141127-2
- unm_zf631: (apoptotic) unm_zf631<zf631/zf631>; sj2Tg ZDB-PUB-141127-2
- unm_zf632: (hydrocephalic) unm_zf632<zf632/zf632>; sj2Tg ZDB-PUB-141127-2; (apoptotic) unm_zf632<zf632/zf632>; sj2Tg ZDB-PUB-141127-2
- unm_zf634: (hydrocephalic) unm_zf634<zf634/zf634>; sj2Tg ZDB-PUB-141127-2; (apoptotic) unm_zf634<zf634/zf634>; sj2Tg ZDB-PUB-141127-2
- upf1: (necrotic) WT + MO1-upf1 ZDB-PUB-110119-26
- usp22: (bulbous) AB + MO1-usp22 ZDB-PUB-100105-30
- usp53a: (bulbous) AB + MO2-usp53a ZDB-PUB-100105-30
- utp11: (quality) utp11<hi2937Tg> ZDB-PUB-060503-2
- van: (degenerate) van<ty6d/ty6d> ZDB-PUB-970210-16
- vangl2: (ventral region condensed) vangl2<m209/m209> (AB) ZDB-PUB-970210-6; (hydrocephalic) AB + MO3-vangl2 ZDB-PUB-121210-8
- vars1: (apoptotic process increased occurrence) vars1<lv101/lv101> ZDB-PUB-190214-3; (decreased size) vars1<hi558Tg/hi558Tg> ZDB-PUB-190214-3; (decreased size) vars1<lv101/lv101> ZDB-PUB-190214-3; 1 more
- vcp: (apoptotic) WT + MO2-vcp ZDB-PUB-120503-23; (degeneration) WT + MO2-vcp ZDB-PUB-120503-23
- vdrb: (increased amount) AB + MO2-vdrb + MO4-tp53 ZDB-PUB-190627-2
- vegfba: (nucleate erythrocyte aggregated) s843Tg; sd2Tg + MO1-vegfba ZDB-PUB-151021-9; (hemorrhagic) WT + MO1-vegfba ZDB-PUB-151021-9; (edematous) WT + MO2-vegfba ZDB-PUB-151021-9; 4 more
- vik: (quality) vik<m331> (AB) ZDB-PUB-060503-2
- viper: (decreased size) viper<ta52e/ta52e> ZDB-PUB-970210-17; (decreased size) viper<ta52e/ta52e> ZDB-PUB-060503-2
- voy: (quality) voy<m766> (AB) ZDB-PUB-060503-2
- vps11: (apoptotic process increased process quality) vps11<wsu3/wsu3> (AB) ZDB-PUB-220305-2
- vps16 (VPS16 core subunit of CORVET and HOPS complexes): (myelin sheath decreased amount) ue2Tg + CRISPR1-vps16 ZDB-PUB-210504-13; (lysosome increased amount) AB + CRISPR1-vps16 ZDB-PUB-210504-13
- vps28: (apoptotic process increased occurrence) vps28<tju6/tju6> (TU) ZDB-PUB-190110-6
- vps41: (increased acidity) WT + CRISPR1-vps41 ZDB-PUB-210326-10
- vps4a: (extracellular exosome biogenesis decreased occurrence) vps4a<st201/st201> ZDB-PUB-241027-6; (decreased size) vps4a<st201/st201> ZDB-PUB-241027-6; (lysosome increased size) vps4a<st201/st201> ZDB-PUB-241027-6; 1 more
- vrk1: (dopamine decreased amount) vrk1<zf4093/zf4093> (AB) ZDB-PUB-230712-36; (decreased area) vrk1<zf4093/zf4093> (AB) ZDB-PUB-230712-36
- vsx1: (morphology) WT + MO2-vsx1 ZDB-PUB-140826-7
- vwc2: (BMP signaling pathway increased occurrence) WT + MO1-vwc2 ZDB-PUB-170428-4; (oligodendrocyte decreased amount) WT + MO1-vwc2 ZDB-PUB-170428-4; (oligodendrocyte development decreased occurrence) WT + MO1-vwc2 ZDB-PUB-170428-4; 3 more
- wars1: (morphology) NHGRI-1 + CRISPR1-wars1 + CRISPR2-wars1 + CRISPR3-wars1 + CRISPR4-wars1 ZDB-PUB-220712-12; (cell irregular density) NHGRI-1 + CRISPR1-wars1 + CRISPR2-wars1 + CRISPR3-wars1 + CRISPR4-wars1 ZDB-PUB-220712-12
- wdr19: (hydrocephalic) WT + MO1-wdr19 ZDB-PUB-171110-3
- wdr43: (necrotic) wdr43<hi821aTg> ZDB-PUB-060503-2; (necrotic) wdr43<hi2144Tg> ZDB-PUB-060503-2
- wdr46: (necrotic) wdr46<hi1451Tg> ZDB-PUB-060503-2
- wdr73: (morphology) WIK + MO1-wdr73 ZDB-PUB-150416-6
- wdr75: (necrotic) wdr75<hi2404Tg> ZDB-PUB-060503-2
- wfs1b (Wolfram syndrome 1b (wolframin)): (endoplasmic reticulum decreased diameter) wfs1b<ah828/+> ZDB-PUB-221218-6; (endoplasmic reticulum decreased perimeter) wfs1b<ah828/+> ZDB-PUB-221218-6; (endoplasmic reticulum structure) wfs1b<ah828/+> ZDB-PUB-221218-6; 3 more
- win: (folded) win<tk254a/tk254a> ZDB-PUB-970210-17; (surface feature shape) win<tk254a/tk254a> ZDB-PUB-970210-17
- wir: (necrotic) wir<tm15d/tm15d> ZDB-PUB-970210-34; (necrotic) wir<tm15d/tm15d> ZDB-PUB-060503-2; (necrotic) wir<ty44a/ty44a> ZDB-PUB-970210-11; 1 more
- wls: (disorganized) WT + MO1-wls ZDB-PUB-100726-22; (disorganized) WT + MO2-wls ZDB-PUB-100726-22; (malformed) AB + MO1-wls ZDB-PUB-150503-1
- wnt11f2: (quality) wnt11f2<tx226/tx226> ZDB-PUB-060503-2; (quality) wnt11f2<tz216/tz216> ZDB-PUB-060503-2; (morphology) WT + MO1-wnt11f2 ZDB-PUB-111115-2
- wnt5b: (morphology) WT + MO1-wnt5b ZDB-PUB-111115-2
- wnt8a: (poorly differentiated) WT + MO2-wnt8a ZDB-PUB-011116-4; (decreased length) WT + MO7-wnt8a ZDB-PUB-140210-26
- wnt8b: (morphology) TU + MO2-wnt8b ZDB-PUB-230827-51
- wnt9b: (increased distribution) AB + MO2-wnt9b ZDB-PUB-151112-9
- wrn: (decreased amount) wrn<sa34829/sa34829> ZDB-PUB-220920-33
- wtip: (hydrocephalic) AB + MO2-wtip ZDB-PUB-121210-8; (hydrocephalic) AB + MO3-wtip ZDB-PUB-121210-8
- xpo1a: (decreased volume) AB + MO1-xpo1a + MO4-tp53 ZDB-PUB-161007-22
- xpr1b: (macrophage decreased amount) xpr1b<st87/st87>; gl22Tg; y171Tg ZDB-PUB-140917-11; (microglial cell decreased amount) xpr1b<st87/st87>; zf147Tg ZDB-PUB-140917-11
- yap1: (apoptotic) AB + MO2-yap1 ZDB-PUB-090429-7; (morphology) AB + MO2-yap1 ZDB-PUB-090429-7; (hydrocephalic) WT + MO2-yap1 ZDB-PUB-150711-6
- yhd: (quality) yhd<rc1> ZDB-PUB-060503-2
- ypel3: (morphology) WT + MO1-ypel3 ZDB-PUB-120510-20
- yug: (cell degenerate) yug<tc1/tc1> ZDB-PUB-970210-19; (apoptotic) yug<tc1/tc1> ZDB-PUB-970210-19; (necrotic) yug<tc1/tc1> ZDB-PUB-060503-2
- yur: (quality) yur<m479> (AB) ZDB-PUB-060503-2; (quality) yur<m627> (AB) ZDB-PUB-060503-2
- ywhag1: (malformed) WT + MO1-ywhag1 + MO2-ywhag1 ZDB-PUB-100211-32; (malformed) WT + MO2-ywhag1 ZDB-PUB-100211-32; (malformed) WT + MO1-ywhag1 ZDB-PUB-100211-32
- yy1a (YY1 transcription factor a): (decreased distribution) WT + MO1-yy1a ZDB-PUB-160301-1; (decreased size) WT + MO1-yy1a ZDB-PUB-160301-1; (morphology) WT + MO1-yy1a ZDB-PUB-160301-1
- zbtb24: (DNA-methyltransferase activity decreased occurrence) zbtb24<mk22/mk22> ZDB-PUB-181130-8
- zc4h2: (absent) zc4h2<ck035a/ck035a> ZDB-PUB-221018-98
- zdhhc13: (increased size) AB + MO1-zdhhc13 ZDB-PUB-140513-202; (increased size) AB + MO2-zdhhc13 ZDB-PUB-140513-202
- zeb2a: (morphology) WT + MO2-zeb2a ZDB-PUB-080327-2; (morphology) WT + MO1-zeb2a ZDB-PUB-080327-2
- zeb2b (zinc finger E-box binding homeobox 2b): (morphology) WT + MO2-zeb2b ZDB-PUB-080327-2; (morphology) WT + MO1-zeb2b ZDB-PUB-080327-2; (decreased size) AB + MO5-zeb2b ZDB-PUB-130322-38
- zem: (morphology) zem<m709/m709> (AB) ZDB-PUB-970210-22
- zez: (quality) zez<m97> (AB) ZDB-PUB-060503-2; (quality) zez<m512> (AB) ZDB-PUB-060503-2; (quality) zez<m111> (AB) ZDB-PUB-060503-2; 1 more
- zfx: (decreased amount) zfx<ck183a/ck183a> ZDB-PUB-240208-2
- zgc:112052: (morphology) AB + MO1-zgc:112052 ZDB-PUB-210112-5; (morphology) AB + MO1-zgc:112052 + MO4-tp53 ZDB-PUB-210112-5; (decreased size) AB + MO1-zgc:112052 ZDB-PUB-210112-5; 1 more
- zmat2: (necrotic) zmat2<hi526bTg> ZDB-PUB-060503-2
- znf143a: (disorganized) AB/TL + CRISPR1-znf143a + CRISPR2-znf143a + CRISPR3-znf143a ZDB-PUB-200124-1; (morphology) AB/TL + CRISPR1-znf143a + CRISPR2-znf143a + CRISPR3-znf143a ZDB-PUB-200124-1
- znf143b: (morphology) AB/TL + CRISPR1-znf143b + CRISPR2-znf143b + CRISPR3-znf143b ZDB-PUB-200124-1; (morphology) AB + MO1-znf143b + MO2-znf143b ZDB-PUB-120125-42; (disorganized) AB/TL + CRISPR1-znf143b + CRISPR2-znf143b + CRISPR3-znf143b ZDB-PUB-200124-1
- znf536: (decreased distribution) znf536<ck109a/ck109a> ZDB-PUB-240209-9
- znf703: (hydrocephalic) WT + MO1-znf703 ZDB-PUB-150904-15; (hydrocephalic) WT + CRISPR1-znf703 ZDB-PUB-150904-15
- zny: (shape) zny<m419/m419> (AB) ZDB-PUB-970210-22; (decreased size) zny<m419/m419> (AB) ZDB-PUB-970210-22
- zon: (quality) zon<m670> (AB) ZDB-PUB-060503-2; (quality) zon<m163> (AB) ZDB-PUB-060503-2
